cerebral infarction
Rattus norvegicus, Rat Genome Database disease ontology annotations

A cerebrovascular disease that is characterized by an area of necrotic tissue in the brain resulting from a blockage or narrowing in the arteries supplying blood and oxygen to the brain.

Identifier: DOID:3526
Synonyms: AIS; anterior choroidal artery infarction; arterial ischemic stroke; Cerebral infarct; cerebral infarctions; cerebral ischemic stroke
Parent terms: is a brain infarction
Child terms with annotated genes: autosomal recessive cerebral arteriopathy with subcortical infarcts and leukoencephalopathy 1 (1); autosomal recessive cerebral arteriopathy with subcortical infarcts and leukoencephalopathy 2 (1); middle cerebral artery infarction (206); Multi-Infarct Dementia (5)
Evidence codes: IDA direct assay; IEP expression pattern; IMP mutant phenotype; ISO sequence orthology

Genes annotated directly (97):
- Kalrn (kalirin, RhoGEF kinase): sexual dimorphism, ISO PMID:28706949 | susceptibility, ISO PMID:25917671
- Folh1 (folate hydrolase 1): susceptibility, ISO PMID:20458436
- Thbd (thrombomodulin): susceptibility, ISO PMID:15574195
- Plat (plasminogen activator, tissue type): ISO from CTD PMID:1579960
- Pla2g7 (phospholipase A2 group VII): ISO PMID:18201705
- Cartpt (CART prepropeptide): ameliorates, IDA PMID:16971488
- Serping1 (serpin family G member 1): treatment, ISO PMID:10446335
- Tnfrsf11b (TNF receptor superfamily member 11B): disease progression, ISO PMID:19895657
- Npy (neuropeptide Y): IEP PMID:17123484; ISO from CTD PMID:11821007
- Vim (vimentin): IEP PMID:18802758
- Lta (lymphotoxin alpha): ISO PMID:14593215
- Mir210 (microRNA 210): severity, ISO PMID:21622133; ISO PMID:34708885 | treatment, ISO PMID:29111308
- Ntrk2 (neurotrophic receptor tyrosine kinase 2): ISO PMID:33209049
- Park7 (Parkinsonism associated deglycase): ISO PMID:18003894 | treatment, ISO PMID:18003894
- F7 (coagulation factor VII): ISO PMID:14733777 | treatment, ISO PMID:21998055
- Cbs (cystathionine beta synthase): susceptibility, ISO PMID:20458436
- Mir21 (microRNA 21): IEP PMID:20840605
- Adora1 (adenosine A1 receptor): IDA PMID:17067559
- Apoa5 (apolipoprotein A5): ISO PMID:19107359
- Tyms (thymidylate synthetase): susceptibility, ISO PMID:20458436
- Gch1 (GTP cyclohydrolase 1): ISO PMID:21963893 | exacerbates, ISO PMID:21181356 | treatment, IMP PMID:16282548
- H19 (H19 imprinted maternally expressed transcript): ISO PMID:30778327 | ameliorates, ISO PMID:36453417 | disease progression, ISO PMID:36453417 | susceptibility, ISO PMID:28203482; ISO PMID:33541284
- Ndufa13 (NADH:ubiquinone oxidoreductase subunit A13): IEP PMID:17523870
- Ccl2 (C-C motif chemokine ligand 2): treatment, ISO PMID:29111308
- Slc6a1 (solute carrier family 6 member 1): IEP PMID:15349978
- Ager (advanced glycosylation end product-specific receptor): ISO PMID:23288172
- Rbp4 (retinol binding protein 4): ISO PMID:19846170 | exacerbates, ISO PMID:30030781 | severity, ISO PMID:30038059
- Hba-a1 (hemoglobin alpha, adult chain 1): ISO from CTD PMID:1634355
- Lipg (lipase G, endothelial type): susceptibility, ISO PMID:17016617
- Kcnn4 (potassium calcium-activated channel subfamily N member 4): ameliorates, ISO PMID:29037241
- Il10 (interleukin 10): treatment, ISO PMID:29111308
- RT1-CE16 (RT1 class I, locus CE16): susceptibility, ISO PMID:24767290
- Nr1h3 (nuclear receptor subfamily 1, group H, member 3): susceptibility, ISO PMID:21903943
- Mmp2 (matrix metallopeptidase 2): ISO from CTD PMID:16846501
- Ace (angiotensin I converting enzyme): ISO PMID:11596779
- Hif1a (hypoxia inducible factor 1 subunit alpha): severity, ISO PMID:34708885
- A2m (alpha-2-macroglobulin): disease progression, ISO PMID:28266892
- Mmp9 (matrix metallopeptidase 9): ISO from CTD PMID:16846501
- Ccr5 (C-C motif chemokine receptor 5): ISO PMID:23602964
- Alox5ap (arachidonate 5-lipoxygenase activating protein): ISO from ClinVar | susceptibility, ISO from OMIM
- Ccl3 (C-C motif chemokine ligand 3): treatment, ISO PMID:29111308
- Mthfr (methylenetetrahydrofolate reductase): ISO PMID:10929044
- Map2 (microtubule-associated protein 2): IDA PMID:22444278
- Itga9 (integrin subunit alpha 9): susceptibility, ISO PMID:21764681
- Tbxas1 (thromboxane A synthase 1): susceptibility, ISO PMID:19403042
- Pdx1 (pancreatic and duodenal homeobox 1): ISO PMID:18506375
- Apob (apolipoprotein B): ISO PMID:2352345
- Pon1 (paraoxonase 1): susceptibility, ISO PMID:10729395
- Irf8 (interferon regulatory factor 8): exacerbates, ISO PMID:24528256
- Serpine1 (serpin family E member 1): treatment, IDA PMID:25702149
- Map3k5 (mitogen-activated protein kinase kinase kinase 5): treatment, IMP PMID:23968852
- Mtr (5-methyltetrahydrofolate-homocysteine methyltransferase): susceptibility, ISO PMID:20458436
- F5 (coagulation factor V): ISO from ClinVar PMID:11950065 | susceptibility, ISO from OMIM
- Cd36 (CD36 molecule): ISO PMID:22718544
- Agxt2 (alanine-glyoxylate aminotransferase 2): onset, ISO PMID:26984639
- Proc (protein C, inactivator of coagulation factors Va and VIIIa): ISO from CTD PMID:33761690
- Pon2 (paraoxonase 2): susceptibility, ISO PMID:20458436
- Tnf (tumor necrosis factor): ISO PMID:16173529 | treatment, ISO PMID:29111308
- Mir494 (microRNA 494): disease progression, ISO PMID:32239566
- Ephx2 (epoxide hydrolase 2): IDA PMID:16306811
- Hmox1 (heme oxygenase 1): ISO PMID:23311871
- Apoe (apolipoprotein E): susceptibility, ISO PMID:17016617
- Ang (angiogenin): severity, ISO PMID:17823536
- Ar (androgen receptor): ISO from ClinVar
- Ifnb1 (interferon beta 1): susceptibility, ISO PMID:31810024
- Il1b (interleukin 1 beta): treatment, ISO PMID:29111308
- Anxa1 (annexin A1): treatment, IEP PMID:22617647
- Brinp3 (BMP/retinoic acid inducible neural specific 3): ISO PMID:26717922
- Mir145 (microRNA 145): ISO PMID:22370881 | ameliorates, ISO PMID:26722607
- Phactr1 (phosphatase and actin regulator 1): ISO PMID:23042660
- Gsn (gelsolin): severity, ISO PMID:21481565
- Gpx3 (glutathione peroxidase 3): ISO PMID:17122425; ISO PMID:25126700 | susceptibility, ISO PMID:20946167
- Tomm40 (translocase of outer mitochondrial membrane 40): ISO PMID:26171154
- Sh2d1a (SH2 domain containing 1A): ISO from ClinVar PMID:10598819
- Ahsp (alpha hemoglobin stabilizing protein): ISO PMID:29284304
- Grin1 (glutamate ionotropic receptor NMDA type subunit 1): severity, ISO PMID:23723305
- Sos1 (SOS Ras/Rac guanine nucleotide exchange factor 1): ISO PMID:35041140
- F2 (coagulation factor II, thrombin): ISO from OMIM; ISO from ClinVar PMID:14629473
- Mir223 (microRNA 223): treatment, IEP PMID:28469772
- Plau (plasminogen activator, urokinase): ISO from CTD PMID:12133459
- Mir30a (microRNA 30a): treatment, IEP PMID:28469772
- Gp6 (glycoprotein 6): ameliorates, ISO PMID:34237320
- Pros1 (protein S): ISO PMID:21172841
- Hmgb1 (high mobility group box 1): ISO PMID:23288172
- Plaur (plasminogen activator, urokinase receptor): ISO PMID:20138161
- Ptgis (prostaglandin I2 synthase): ISO PMID:11130769; ISO PMID:28478978 | exacerbates, ISO PMID:28108096 | treatment, IMP PMID:11997284
- Myrf (myelin regulatory factor): ISO PMID:36193932
- Hnf1a (HNF1 homeobox A): susceptibility, ISO PMID:28035729
- Il6 (interleukin 6): treatment, ISO PMID:29111308
- Itgam (integrin subunit alpha M): ISO PMID:31355307
- Bhmt (betaine-homocysteine S-methyltransferase): susceptibility, ISO PMID:20458436
- Il18 (interleukin 18): treatment, IEP PMID:20584315
- RT1-Db1 (RT1 class II, locus Db1): susceptibility, ISO PMID:24767290
- Ltc4s (leukotriene C4 synthase): ISO PMID:19280718
- Mir383 (microRNA 383): treatment, IEP PMID:28469772
- Fbn1 (fibrillin 1): ISO from ClinVar PMID:10533071
- Icam1 (intercellular adhesion molecule 1): IEP PMID:20083630

Shown not to apply (1):
- Ifnb1 : no association, IDA PMID:16514094

Further genes annotated to more specific terms (181):
Abcc8 Ace2 Acvr1 Acvr2b Agt Aifm1 Ak1 Alb Alox5 Ap2b1 Apaf1 App Aqp4 Arc Atf3 Bad Bax Bcan Bcl2 Bdnf Becn1 Bnip3 Bnip3l C1qtnf6 C3
Calca Camk2a Casp3 Casp6 Casp9 Ccl7 Cd86 Cdk5 Cldn5 Creb1 Crh Crp Crtc1 Csf3 Cxcl10 Cxcl2 Cxcr2 Cxcr3 Cyp2e1 Dicer1 Dnmt1 Dnmt3a Dynll1 Edn1 Egr1
Egr2 Egr4 Eif2s1 Elane Eng Epcam Ephb2 Epn1 Epo Ercc6 F11 F12 Fadd Fgf2 Fgf21 Fos G6pd Gabra6 Gap43 Gapdh Gdnf Ghrl Ghsr Glul Grin2a
Grin2b Grin3a Grin3b Grn Grpel1 Gsk3b Hamp Has2 Hdac2 Hdac4 Hdac5 Hdac9 Hp Hspa4 Hspd1 Htra1 Htra2 Hvcn1 Hvcn1<em2Mcwi> Igf1 Ikbkb Il11 Il13 Il1rn Il2
Il22 Il4 Il5 Il6r Il6st Ina Inhba Ireb2 Irf4 Junb Lig3 Mag Mapk1 Mapk3 Mapt Mir107 Mir132 Mir140 Mir19a Mir29b1 Mt3 Mtor Nae1 Nampt Ncam1
Nefh Nefl Nefm Nfe2l2 Nfkbia Ngf Ngfr Nod2 Nos2 Notch3 Nox1 Nqo1 Nrg1 Ogg1 Parp1 Pawr Pdgfra Pdgfrb Pld1 Polb Prkcg Ptprz1 Rbfox3 Reln Rgma
Rpl28 Runx1 S100a5 S100b Serpinf1 Serpinh1 Shh Sirt1 Slc12a2 Slc1a2 Slc2a1 Slc9a1 Slpi Smo Smox Snap91 Sod1 Sod2 Sphk2 Stat3 Tgfb1 Th Tlr2 Tlr4 Tnfaip6
Tnfrsf1a Trem1 Upp1 Vegfa Xdh Xrcc1
